# JAZF1 (JAZF zinc finger 1)

Organism: Homo sapiens
Source: ChEA3 tissue library, upper GI
Content: genes co-expressed with the factor in samples of this tissue

Co-expressed genes (300):
OSTN, RPL32P33, DOK6, RP1-96H9.5, GABPB1, CNN2P9, CLDN16, RP11-747H12.5, NPFF, GNG2, KRT8P15, MAGEE2, AC009362.2, ZNF428, JPH4, RP11-674I16.2, OR14C36, GGT8P, RHOT1P3, DUTP3, PRDX2P1, SIRPD, RTN3P1, SLIT1, CARTPT,
PTCHD4, DRGX, SLC1A2, ZNF134, PCDHA3, AC097713.5, GAPDHP72, MSI2, AC006994.3, KIRREL2, RP11-331F4.4, GABRG3, DACT3, CTD-3105H18.4, RP11-468E2.2, GCNT1P3, MLYCD, ST13P10, SLC25A4, IZUMO2, AADACL3, RP11-92K2.2, RP11-408P14.1, AMER3, RP5-1118D24.2,
XXBAC-BCX105D18.9, GAL, NOS1, RPL23AP96, ATXN10, IL27, ZNF689, PPT2-EGFL8, GPR37L1, MSH4, USP29, RPL7P1, RPL7P49, HSPA8P18, RP3-422G23.4, RP1-281H8.3, C14orf132, RP11-318C24.1, STX1B, SDR16C6P, RPL23P11, CH17-5A7.1, PHKG1, RPL18, PITX2,
GRIA2, MTCO3P21, ETV1, TLK2P1, AC007283.4, CLUHP3, ZC3H10, BMERB1, FGD1, HDX, CKS1BP7, RPL35AP19, ZKSCAN8P1, PLCXD2, SNRPN, PCSK2, CHRNA5, CCDC74BP1, P3H3, DPY19L1P2, RPSAP14, PKIA, TMEM108, CLUL1, RPS27P20,
RPS7P11, RSU1P2, RP11-420J11.1, KRT18P17, SLX9, RPS23, TMEM198, ASXL3, CLIC6, RGS11, AIRE, ZCCHC17, PLPP4, TMIE, MYCN, GAL3ST3, CX3CL1, RP3-384D21.2, RP11-722G7.1, SLC39A10, PENK, MTAPP1, PRAP1, ARL6IP6, TDRP,
SOBP, RP11-220D10.1, HACE1, ASL, ELAVL4, MADCAM1, MED10, RP11-1212A22.4, PTMAP2, PGAP4, RP11-26H16.4, PGGT1BP1, CTD-2015B23.2, MTMR14, ZRANB3, ANKRD26P4, COX7A2L, RPL23AP17, OGFOD1P1, GNLY, PROS2P, TPI1P1, CPNE9, LDHAL6CP, NPIPB8,
NDN, RP4-781L3.1, ARHGEF40, PIN1, NDRG4, PCDHGA1, TGM7, HS6ST3, RP4-725G10.3, MAGI2, AC007325.3, AC023491.1, ZNF155, VMA22, GPAT2, DSCR8, RP11-449H3.1, MTND6P22, BMPR1AP1, GOLGA6L4, GFI1B, PSMA2, ASCL1, NLRP6, BRINP3,
TBX5, TAS1R1, MKRN2, PLCXD3, POFUT2, CDH12, BRSK1, ZNF529, ELAVL3, CAMKV, RASGRP4, ATP5PO, CNTFR, WASH6P, PDE3A, HNRNPKP2, IFIT1B, TBX3, MARK1, SYT3, RAD9A, RP11-791G16.2, RP4-775C13.1, KCNMB4, AB019441.29,
JMJD8, ENO2, DPYSL2, SPSB3, NPAP1P3, HOXA3, AKAP6, RP11-12A20.7, STARD8, ABCD4, RPL18AP16, CNPPD1, SLIT3, MRPL22, TGIF1, BNIP3P28, SLC38A3, LRRN3, AKR1E2, SH2D7, CCDC13, USP49, RPTN, CCDC136, BLOC1S5,
RP11-692N5.2, DNAAF8, PPP1R14D, RPS2P7, SRGAP3, PPARG, RPS3AP25, AC092638.2, CDH12P2, DCP2, OR5T3, RNF4, RP5-877J2.1, AC013404.1, TLDC2, RAB3C, FUNDC1, CTD-2666L21.1, RP11-231N9.1, SV2B, DLX2, RP11-492D6.3, THAP5, AFM, SRI,
AGAP4, MAP1B, PIGL, IPO7P1, NIPSNAP3B, GIMAP2, CD180, SUGT1P2, KIAA0408, ENC1, AKTIP, GPR62, DIP2C-AS1, FKBP1B, PYGO1, FBP1, LZTFL1, NPM1P37, SUMO2, FAIM2, FDX1P1, MRGPRX3, RPL7P33, C22orf39, AC004453.8,
GATC, CYB5R2, ARFRP1, OR2AL1P, H3-3A, H3P36, SYCP3, CAGE1, NDUFC2, RPL12P38, FAM216B, ZNF696, RASA4DP, LCTL, MTCO3P13, MRPS27, RPS17P2, RHEX, ATP6V1G2, FBXW12, RPL22L1, MEGF11, AC025335.1, CWC15, CTD-2331H12.8
